AVH
Caenorhabditis elegans, WormBase anatomy annotations

Neuron class of two interneurons with cell bodies in the lateral ganglia.

Identifier: WBbt:0006821
Parent terms: is a interneuron; is a nerve ring neuron
Child terms with annotated genes: AVHR (331); AVHL (331)

Genes expressed here: enriched, WBPaper00061651 (98):
- ubql-1 (Ubiquilin)
- spv-1 (F-BAR domain-containing protein;Spermathecal Physiology Variant)
- C02B8.12 (Cpw-wpc domain-containing protein)
- F14H3.15 (DUF281 domain-containing protein)
- pdf-2 (Pigment dispersing factor homolog pdf-2)
- hlh-34 (Helix-loop-helix 34)
- kin-1 (cAMP-dependent protein kinase catalytic subunit)
- flp-2 (SPREPIRF-amide)
- rpl-27 (Large ribosomal subunit protein eL27)
- rskn-1 (Putative ribosomal protein S6 kinase alpha-1;Ribosomal protein S6 kinase)
- DH11.5 (C2 domain-containing protein)
- cdr-4 (CaDmium Responsive)
- nssp-42 (DUF148 domain-containing protein)
- nssp-19 (Neuropeptide-Like Protein)
- ttll-12 (Tubulin--tyrosine ligase-like protein 12)
- B0207.10 (uncharacterized protein)
- mec-12 (Detyrosinated tubulin alpha-3 chain)
- mob-3 (MOB kinase activator-like 3)
- hsp-16.41 (Heat shock protein Hsp-16.41)
- sbt-1 (Neuroendocrine protein 7B2)
- dap-1 (mammalian cell Death Associated Protein related)
- nlp-50 (Neuropeptide-Like Protein)
- flp-5 (GAKFIRF-amide)
- frm-10 (FERM domain-containing protein 8)
- F21C10.3 (CX domain-containing protein)
- F44E5.4 (Heat shock protein 70)
- F48C5.2 (Apple domain-containing protein)
- R04E5.7 (uncharacterized protein)
- scp-1 (Sterol regulatory element-binding protein cleavage-activating protein;WD_REPEATS_REGION domain-containing protein)
- F32B4.5 (KCTD8/12/16 H1 domain-containing protein)
- T27A10.2 (uncharacterized protein)
- nlp-68 (Neuropeptide-like protein 68)
- T10G3.1 (uncharacterized protein)
- aip-1 (AN1-type domain-containing protein)
- xbp-1 (X-box-binding protein 1)
- nssp-89 (Neuropeptide-Like Protein)
- nssp-81 (neuronal small secreted protein)
- nssp-61 (NGF domain-containing protein)
- nssp-53 (Neuropeptide-Like Protein)
- ret-1 (Reticulon-like protein)
- twk-49 (Potassium channel domain-containing protein)
- grl-9 (Ground-like domain-containing protein)
- shk-1 (Potassium voltage-gated channel protein shk-1)
- egl-21 (Carboxypeptidase E)
- F44E5.5 (Heat shock protein 70)
- T23F2.3 (UPF0057 membrane protein T23F2.3)
- ric-4 (Synaptosomal-associated protein)
- msa-1 (uncharacterized protein)
- acp-6 (Histidine phosphatase family protein)
- K02F2.5 (Conserved secreted protein)
- nssp-15 (uncharacterized protein)
- chdp-1 (Calponin homology domain-containing protein)
- hsp-16.2 (Heat shock protein hsp-16.2;SHSP domain-containing protein)
- Y37D8A.6 (LITAF domain-containing protein)
- nlp-19 (Neuropeptide-Like Protein)
- nlp-41 (Neuropeptide-Like Protein)
- flp-26 (GGAGEPLAFSPDMLSLRF-amide)
- T20B3.14 (Neuropeptide-Like Protein)
- fbxa-100 (F-box domain-containing protein)
- nssp-18 (U-scoloptoxin(04)-)
- ceh-6 (Homeobox protein ceh-6)
- nlp-91 (Neuropeptide-Like Protein)
- scrm-2 (Phospholipid scramblase)
- cdka-1 (Cyclin-dependent kinase 5 activator 1)
- nssp-88 (Neuropeptide-Like Protein)
- glb-10 (Globin domain-containing protein)
- his-37 (Histone H4)
- nra-1 (Nicotinic receptor-associated protein 1)
- pdf-1 (Pigment dispersing factor homolog pdf-1)
- T10G3.8 (Cyclin-dependent kinase inhibitor)
- C46C2.6 (C-type lectin domain-containing protein;SRCR domain-containing protein;uncharacterized protein)
- nlp-14 (Neuropeptide-Like Protein)
- nlp-8 (SFDRMGGTEFGLM)
- nssp-30 (AAI domain-containing protein)
- tbx-2 (T-box protein 2)
- nlp-99 (Neuropeptide-Like Protein)
- pgal-1 (putative peptidyl-alpha-hydroxyglycine alpha-amidating lyase pgal-1)
- nlp-10 (Neuropeptide-Like Protein)
- F47E1.20 (C2H2-type domain-containing protein)
- F35B12.10 (CTCK domain-containing protein)
- ZK380.6 (uncharacterized protein)
- pde-4 (Phosphodiesterase;putative 3',5'-cyclic-AMP phosphodiesterase pde-4)
- gopc-1 (Golgi-associated PDZ and coiled-coil motif-containing protein)
- lron-5 (LRRCT domain-containing protein)
- C04F12.7 (Membrane-associated protein)
- nhr-6 (Nuclear hormone receptor family member nhr-6)
- grl-8 (Ground-like domain-containing protein)
- F41H10.1 (Membrane-associated protein)
- srab-3 (Serpentine Receptor, class AB (class A-like))
- F57C9.6 (G-protein coupled receptors family 1 profile domain-containing protein)
- nssp-43 (SnoaL-like domain-containing protein)
- hsp-110 (Heat shock protein 110)
- tent-5 (polynucleotide adenylyltransferase)
- Y43F8B.2 (GSKIP domain-containing protein)
- snt-7 (C2 domain-containing protein)
- K10C9.1 (Neuropeptide-Like Protein)
- pghm-1 (putative peptidylglycine alpha-hydroxylating monooxygenase 1)
- aha-1 (Aryl hydrocarbon receptor nuclear translocator homolog)

Further genes annotated to more specific terms (283):
lin-41 F33E2.10 nonu-1 mek-1 sol-1 inx-12 W09H1.4 C50F4.6 vab-1 exc-7 nssp-22 F45C12.9 wht-6 T19C3.3 Y48C3A.5 ceh-74 abu-15 T14B4.3 D1079.1 T23F2.4 ceh-30 C50E3.11 C09D4.2 F54G2.1 gst-19
ZK546.5 ccch-2 T02G5.15 lin-2 sax-3 fbxa-24 Y32H12A.6 C36C5.12 M04C3.5 M05B5.3 sol-2 npr-3 magi-1 F56C4.4 nssp-5 unc-108 madf-4 F28E10.1 ida-1 snt-1 W07G4.5 ZK816.1 F34D10.3 C46H11.2 tmc-1
M04B2.7 nmtn-1 srg-25 unc-42 oig-1 glr-4 ser-2 frpr-1 ZC449.4 flp-14 glb-15 sem-4 calf-1 F35H12.6 npr-42 nhr-211 srx-113 hmit-1.1 M03C11.1 tpra-1 hrg-14 ent-4 eva-1 pap-3 ctbp-1
F45E1.1 ceh-41 srh-216 F55C12.4 his-35 slo-2 abts-1 lad-2 his-48 flp-27 ceh-14 anoh-2 Y54E10BL.3 K05C4.8 pag-3 bath-37 F33A8.7 R11A5.3 acr-5 eri-6 Y57G11C.52 ceh-88 unc-9 lat-1 C48B4.10
W01A8.6 scd-2 F55D12.5 F46B6.2 glt-1 R02D5.1 far-1 C31H5.5 M176.5 D2023.3 pbo-4 lin-33 frpr-14 nssp-1 VM106R.1 trh-1 gur-4 sta-1 zag-1 T23F2.5 ogr-2 lgc-38 madf-6 sra-1 nssp-45
dop-2 R04B3.2 F07A5.4 cbs-2 unc-16 ceh-18 nrsn-1 madd-4 hsp-70 ceh-48 sad-1 nsy-7 max-1 his-62 T02E9.5 glb-23 K08C9.5 ZK867.2 C50F2.5 rskn-2 H09F14.1 lgc-57 nlp-18 rig-1 ZK177.1
gnrr-7 inpp-1 unc-80 B0361.4 spp-24 nssp-60 snt-3 qui-1 unc-79 dos-1 npr-13 far-2 W02D9.8 ZC581.9 C26B9.6 dlc-5 sto-4 lip-1 ceh-39 B0034.5 idpc-2 npr-9 F42E8.1 flp-12 vglu-2
trpa-2 magu-3 T10B5.4 F49D11.4 ZK652.8 M02D8.2 F48A9.2 lin-11 F13E9.11 F32D1.3 bath-1 srx-3 snt-4 nlp-21 lin-5 rga-6 cdc-50.B cal-2 C03F11.4 nssp-16 mctp-1 plx-2 pamn-1 kin-4 hst-3.2
pbo-1 ZK742.6 nssp-73 T04A6.1 ZK54.3 tab-1 lon-2 end-3 Y17G7B.22 F10E9.10 Y53F4B.43 tbc-7 acr-3 npr-7 ceh-44 kcnl-2 unc-36 Y113G7B.11 F13H8.1 F44E2.10 gpa-7 cla-1 K09C8.9 pqn-18 F56F10.2
cha-1 T06F4.1 lin-18 ser-4 ceh-38 cam-1 ceh-58 ncs-2 Y54H5A.2 hpo-25 ugt-2 ceh-21 W04A8.4 F38B2.4 Y51H4A.1 ceh-100 rbf-1 T04F8.9 frpr-3 F19C6.3 F15G9.1 unc-104 Y51H4A.8 F28F9.2 ben-1
K02D3.1 ets-9 ifbp-1 tpan-1 BE0003N10.6 H10D18.1 his-41 F40D4.17 C10E2.2 rabi-1 ceh-82 syg-1 Y39G10AR.15 F09G8.5 H04M03.3 Y73F8A.5 C14B4.2 ZK131.11 ptb-1 H01G02.3 unc-53 ubh-1 F57B7.2 cest-26 F13D12.8
F32B5.2 Y110A2AL.4 F46H6.5 F02E11.7 unc-30 T19D12.6 scl-26 unc-103
